# X-linked dominant chondrodysplasia, Chassaing-Lacombe type

Organism: Homo sapiens
Source: GenCC gene-disease validity submissions

Genes (1):
- HDAC6 (histone deacetylase 6): moderate (x-linked, Genomics England PanelApp); limited (x-linked, Labcorp Genetics (formerly Invitae)) PMID:20181727 PMID:29758562; supportive (x-linked, Orphanet) PMID:20181727

Identifier: MONDO:0010463
